copper ion import
Homo sapiens, Harmonizome dataset GO Biological Process Annotations 2025

The directed movement of copper ions into a cell or organelle. (Gene Ontology, GO_0015677)

Link: http://amigo.geneontology.org/amigo/term/GO:0015677
Set type: biological process
Association: gene-biological process associations from curated gene annotations
Measurement: association by literature curation

Genes (7):
- ATP7A (ATPase copper transporting alpha)
- ATP7B (ATPase copper transporting beta)
- SLC31A1 (solute carrier family 31 member 1)
- SLC31A2 (solute carrier family 31 member 2)
- STEAP2 (STEAP2 metalloreductase)
- STEAP3 (STEAP3 metalloreductase)
- STEAP4 (STEAP4 metalloreductase)
